glycine biosynthetic process
Candida parapsilosis CDC317, Gene Ontology annotations

The chemical reactions and pathways resulting in the formation of glycine, aminoethanoic acid.

Identifier: GO:0006545
Synonyms: glycine anabolism; glycine biosynthesis; glycine formation; glycine synthesis
Parent terms: is a glycine metabolic process; is a serine family amino acid biosynthetic process; is a proteinogenic amino acid biosynthetic process
Aspect: biological process
Evidence codes: IEA electronic annotation

Genes annotated directly (3):
- SHM2 (glycine hydroxymethyltransferase): acts upstream of or within, IEA
- SHM1 (glycine hydroxymethyltransferase): acts upstream of or within, IEA
- DFR1 (dihydrofolate reductase): acts upstream of or within, IEA
